GRHL2 (grainyhead like transcription factor 2)
Homo sapiens, TransmiR v3, ChIP-seq

Level 1: binding at a predicted promoter (299):
hsa-let-7a-2 hsa-let-7a-3 hsa-let-7b hsa-let-7c hsa-mir-100 hsa-mir-101-2 hsa-mir-10395 hsa-mir-10396a hsa-mir-10400 hsa-mir-10401 hsa-mir-10526 hsa-mir-11401 hsa-mir-1199 hsa-mir-1200 hsa-mir-1204 hsa-mir-1205 hsa-mir-1206 hsa-mir-1207 hsa-mir-12117 hsa-mir-12118 hsa-mir-12129 hsa-mir-12132 hsa-mir-12136 hsa-mir-1226 hsa-mir-1231
hsa-mir-1243 hsa-mir-1258 hsa-mir-125b-1 hsa-mir-125b-2 hsa-mir-1290 hsa-mir-1293 hsa-mir-1296 hsa-mir-1297 hsa-mir-1303 hsa-mir-130a hsa-mir-130b hsa-mir-1322 hsa-mir-133b hsa-mir-144 hsa-mir-1469 hsa-mir-153-2 hsa-mir-1538 hsa-mir-181a-1 hsa-mir-181b-1 hsa-mir-1825 hsa-mir-184 hsa-mir-1908 hsa-mir-191 hsa-mir-200a hsa-mir-200b
hsa-mir-203b hsa-mir-211 hsa-mir-2278 hsa-mir-23a hsa-mir-23b hsa-mir-24-1 hsa-mir-24-2 hsa-mir-27a hsa-mir-27b hsa-mir-28 hsa-mir-301b hsa-mir-3122 hsa-mir-3125 hsa-mir-3128 hsa-mir-3132 hsa-mir-3133 hsa-mir-3145 hsa-mir-3150a hsa-mir-3152 hsa-mir-3162 hsa-mir-3165 hsa-mir-3177 hsa-mir-3191 hsa-mir-3193 hsa-mir-3198-1
hsa-mir-3200 hsa-mir-3202-1 hsa-mir-320b-1 hsa-mir-326 hsa-mir-342 hsa-mir-345 hsa-mir-3605 hsa-mir-3619 hsa-mir-3621 hsa-mir-3622a hsa-mir-3622b hsa-mir-3648-1 hsa-mir-3648-2 hsa-mir-3651 hsa-mir-365b hsa-mir-3664 hsa-mir-3674 hsa-mir-3688-1 hsa-mir-3913-2 hsa-mir-3919 hsa-mir-3926-2 hsa-mir-3927 hsa-mir-3936 hsa-mir-3941 hsa-mir-422a
hsa-mir-425 hsa-mir-4252 hsa-mir-4256 hsa-mir-4260 hsa-mir-4279 hsa-mir-4282 hsa-mir-4285 hsa-mir-429 hsa-mir-4292 hsa-mir-4312 hsa-mir-4322 hsa-mir-4328 hsa-mir-4418 hsa-mir-4427 hsa-mir-4432 hsa-mir-4433a hsa-mir-4452 hsa-mir-4473 hsa-mir-4474 hsa-mir-4478 hsa-mir-4480 hsa-mir-4492 hsa-mir-4496 hsa-mir-4501 hsa-mir-4504
hsa-mir-4508 hsa-mir-4509-1 hsa-mir-4509-2 hsa-mir-4509-3 hsa-mir-4513 hsa-mir-4514 hsa-mir-4515 hsa-mir-4519 hsa-mir-451a hsa-mir-4520-1 hsa-mir-4526 hsa-mir-4530 hsa-mir-4634 hsa-mir-4668 hsa-mir-4669 hsa-mir-4692 hsa-mir-4695 hsa-mir-4699 hsa-mir-4701 hsa-mir-4706 hsa-mir-4708 hsa-mir-4713 hsa-mir-4715 hsa-mir-4725 hsa-mir-4726
hsa-mir-4728 hsa-mir-4732 hsa-mir-4734 hsa-mir-4737 hsa-mir-4738 hsa-mir-4742 hsa-mir-4747 hsa-mir-4758 hsa-mir-4761 hsa-mir-4763 hsa-mir-4767 hsa-mir-4771-2 hsa-mir-4773-2 hsa-mir-4782 hsa-mir-4797 hsa-mir-4799 hsa-mir-4802 hsa-mir-483 hsa-mir-486-1 hsa-mir-5002 hsa-mir-5010 hsa-mir-504 hsa-mir-5088 hsa-mir-5093 hsa-mir-5190
hsa-mir-5191 hsa-mir-5192 hsa-mir-548ai hsa-mir-548ap hsa-mir-548at hsa-mir-548c hsa-mir-548d-1 hsa-mir-548j hsa-mir-548o hsa-mir-548u hsa-mir-548v hsa-mir-548x hsa-mir-548z hsa-mir-549a hsa-mir-5584 hsa-mir-5586 hsa-mir-561 hsa-mir-568 hsa-mir-5684 hsa-mir-5689 hsa-mir-5690 hsa-mir-5694 hsa-mir-5695 hsa-mir-5700 hsa-mir-5705
hsa-mir-5707 hsa-mir-581 hsa-mir-582 hsa-mir-583 hsa-mir-584 hsa-mir-595 hsa-mir-6076 hsa-mir-6080 hsa-mir-6081 hsa-mir-6083 hsa-mir-6089-1 hsa-mir-612 hsa-mir-6124 hsa-mir-6126 hsa-mir-6129 hsa-mir-620 hsa-mir-623 hsa-mir-629 hsa-mir-630 hsa-mir-639 hsa-mir-640 hsa-mir-648 hsa-mir-6505 hsa-mir-6506 hsa-mir-6508
hsa-mir-6509 hsa-mir-6513 hsa-mir-6529 hsa-mir-659 hsa-mir-661 hsa-mir-6715b hsa-mir-6724-1 hsa-mir-6724-3 hsa-mir-6726 hsa-mir-6727 hsa-mir-6728 hsa-mir-6730 hsa-mir-6731 hsa-mir-6735 hsa-mir-6737 hsa-mir-6744 hsa-mir-6745 hsa-mir-675 hsa-mir-6762 hsa-mir-6772 hsa-mir-6775 hsa-mir-6778 hsa-mir-6779 hsa-mir-6782 hsa-mir-6784
hsa-mir-6785 hsa-mir-6787 hsa-mir-6796 hsa-mir-6811 hsa-mir-6815 hsa-mir-6819 hsa-mir-6821 hsa-mir-6829 hsa-mir-6835 hsa-mir-6842 hsa-mir-6843 hsa-mir-6868 hsa-mir-6876 hsa-mir-6882 hsa-mir-6887 hsa-mir-6889 hsa-mir-711 hsa-mir-7112 hsa-mir-7153 hsa-mir-7703 hsa-mir-7844 hsa-mir-7845 hsa-mir-7847 hsa-mir-7848 hsa-mir-7973-2
hsa-mir-7978 hsa-mir-8057 hsa-mir-8071-1 hsa-mir-8071-2 hsa-mir-8072 hsa-mir-8078 hsa-mir-8082 hsa-mir-8085 hsa-mir-8086 hsa-mir-8089 hsa-mir-9-1 hsa-mir-9-3 hsa-mir-922 hsa-mir-937 hsa-mir-941-1 hsa-mir-941-2 hsa-mir-941-3 hsa-mir-941-4 hsa-mir-941-5 hsa-mir-9851 hsa-mir-9898 hsa-mir-9902-1 hsa-mir-9902-2 hsa-mir-99a

Level 2: binding at a promoter supported by high-throughput data (72):
hsa-mir-4760, hsa-mir-4756, hsa-mir-6894, hsa-mir-16-1, hsa-mir-4795, hsa-mir-1289-1, hsa-mir-605, hsa-mir-4789, hsa-let-7i, hsa-mir-183, hsa-mir-6836, hsa-mir-6823, hsa-mir-4436b-1, hsa-mir-6847, hsa-mir-6818, hsa-mir-1287, hsa-mir-3679, hsa-mir-3613, hsa-mir-2110, hsa-mir-182, hsa-mir-635, hsa-mir-6890, hsa-mir-4458, hsa-mir-6754, hsa-mir-6870,
hsa-mir-934, hsa-mir-4796, hsa-mir-6810, hsa-mir-643, hsa-mir-2117, hsa-mir-7109, hsa-mir-1282, hsa-mir-6769b, hsa-mir-203a, hsa-mir-3127, hsa-mir-3616, hsa-mir-1276, hsa-mir-4259, hsa-mir-1289-2, hsa-mir-3656, hsa-mir-6760, hsa-mir-499a, hsa-mir-555, hsa-mir-566, hsa-mir-4444-1, hsa-mir-554, hsa-mir-96, hsa-mir-2115, hsa-mir-4512, hsa-mir-3652,
hsa-mir-3686, hsa-mir-4709, hsa-mir-6791, hsa-mir-614, hsa-mir-593, hsa-mir-4506, hsa-mir-7113, hsa-mir-5692b, hsa-mir-4803, hsa-mir-6874, hsa-mir-6809, hsa-mir-6895, hsa-mir-4691, hsa-mir-4470, hsa-mir-4451, hsa-mir-4640, hsa-mir-4435-2, hsa-mir-4485, hsa-mir-3116-1, hsa-mir-15a, hsa-mir-658, hsa-mir-21
